Organism: Homo sapiens
Source: Gene Ontology annotations
Aspect: molecular function
Evidence codes: IDA direct assay; IEA electronic annotation; IMP mutant phenotype; TAS traceable author statement

Genes annotated directly (7):
- PRMT1: enables, IEA
- KMT5A: enables, TAS
- KMT5C: enables, TAS
- PRMT7: enables, IDA PMID:15494416; IEA
- SMYD3 (SET and MYND domain containing 3): enables, IMP PMID:25738358; IEA
- PRMT8: enables, IDA PMID:16051612; IEA
- KMT5B: enables, TAS

Complexes and other annotated entities (1):
- HEMK2

Further genes annotated to more specific terms (11):
NSD1, PRDM9, HEMK2, PRMT5, NSD2, TP53BP1, SMYD5, PRMT6, SETD4, PRMT3, PRDM6

GO term: histone H4 methyltransferase activity
Catalysis of the reaction: Catalysis of the reaction: S-adenosyl-L-methionine + a histone H4 = S-adenosyl-L-homocysteine + a methylated histone H4. Histone methylation generally occurs on either an arginine or a lysine residue.
Identifier: GO:0140939
Synonyms: histone H4 methylase activity; histone H4 methylation
Parent terms: is a histone methyltransferase activity
Child terms with annotated genes: histone H4K20 methyltransferase activity (10); histone H4R3 methyltransferase activity (5); histone H4K12 methyltransferase activity (1)
